Organism: Homo sapiens
Source: Harmonizome dataset HMDB Metabolites of Enzymes
Set type: metabolite
Association: protein-metabolite associations by manual literature curation
Measurement: association by literature curation

Genes (108):
- AGK (acylglycerol kinase)
- AKAP13 (A-kinase anchoring protein 13)
- ARAF (A-Raf proto-oncogene, serine/threonine kinase)
- ARHGAP29 (Rho GTPase activating protein 29)
- ARHGAP45 (Rho GTPase activating protein 45)
- ARHGEF2 (Rho/Rac guanine nucleotide exchange factor 2)
- ARHGEF28 (Rho guanine nucleotide exchange factor 28)
- AWAT1 (acyl-CoA wax alcohol acyltransferase 1)
- AWAT2 (acyl-CoA wax alcohol acyltransferase 2)
- BRAF (B-Raf proto-oncogene, serine/threonine kinase)
- CDC42BPA (CDC42 binding protein kinase alpha)
- CDC42BPB (CDC42 binding protein kinase beta)
- CDC42BPG (CDC42 binding protein kinase gamma)
- CDIPT (CDP-diacylglycerol--inositol 3-phosphatidyltransferase)
- CDS1 (CDP-diacylglycerol synthase 1)
- CDS2 (CDP-diacylglycerol synthase 2)
- CEL (carboxyl ester lipase)
- CHPT1 (choline phosphotransferase 1)
- CIT (citron rho-interacting serine/threonine kinase)
- DAGLA (diacylglycerol lipase alpha)
- DAGLB (diacylglycerol lipase beta)
- DEF8 (differentially expressed in FDCP 8 homolog)
- DGAT1 (diacylglycerol O-acyltransferase 1)
- DGAT2 (diacylglycerol O-acyltransferase 2)
- DGAT2L6 (diacylglycerol O-acyltransferase 2 like 6)
- DGKA (diacylglycerol kinase alpha)
- DGKB (diacylglycerol kinase beta)
- DGKD (diacylglycerol kinase delta)
- DGKE (diacylglycerol kinase epsilon)
- DGKG (diacylglycerol kinase gamma)
- DGKH (diacylglycerol kinase eta)
- DGKI (diacylglycerol kinase iota)
- DGKK (diacylglycerol kinase kappa)
- DGKQ (diacylglycerol kinase theta)
- GAL3ST1 (galactose-3-O-sulfotransferase 1)
- GMIP (GEM interacting protein)
- KSR1 (kinase suppressor of ras 1)
- KSR2 (kinase suppressor of ras 2)
- LIPC (lipase C, hepatic type)
- LIPE (lipase E, hormone sensitive type)
- LIPF (lipase F, gastric type)
- LIPG (lipase G, endothelial type)
- LPL (lipoprotein lipase)
- MOGAT1 (monoacylglycerol O-acyltransferase 1)
- MOGAT2 (monoacylglycerol O-acyltransferase 2)
- MOGAT3 (monoacylglycerol O-acyltransferase 3)
- MYO9B (myosin IXB)
- PCYT1A (phosphate cytidylyltransferase 1A, choline)
- PGS1 (phosphatidylglycerophosphate synthase 1)
- PITPNM1 (phosphatidylinositol transfer protein membrane associated 1)
- PLCB1 (phospholipase C beta 1)
- PLCB2 (phospholipase C beta 2)
- PLCB3 (phospholipase C beta 3)
- PLCB4 (phospholipase C beta 4)
- PLCD1 (phospholipase C delta 1)
- PLCD3 (phospholipase C delta 3)
- PLCD4 (phospholipase C delta 4)
- PLCE1 (phospholipase C epsilon 1)
- PLCG1 (phospholipase C gamma 1)
- PLCG2 (phospholipase C gamma 2)
- PLCH1 (phospholipase C eta 1)
- PLCH2 (phospholipase C eta 2)
- PLCZ1 (phospholipase C zeta 1)
- PLEKHM1 (pleckstrin homology and RUN domain containing M1)
- PLEKHM3 (pleckstrin homology domain containing M3)
- PLPP1 (phospholipid phosphatase 1)
- PLPP2 (phospholipid phosphatase 2)
- PLPP3 (phospholipid phosphatase 3)
- PNLIP (pancreatic lipase)
- PNLIPRP1 (pancreatic lipase related protein 1)
- PNLIPRP2 (pancreatic lipase related protein 2 (gene/pseudogene))
- PNLIPRP3 (pancreatic lipase related protein 3)
- PNPLA2 (patatin like domain 2, triacylglycerol lipase)
- PNPLA3 (patatin like domain 3, 1-acylglycerol-3-phosphate O-acyltransferase)
- PNPLA4 (patatin like domain 4, phospholipase and triacylglycerol lipase)
- PRKCA (protein kinase C alpha)
- PRKCB (protein kinase C beta)
- PRKCD (protein kinase C delta)
- PRKCE (protein kinase C epsilon)
- PRKCG (protein kinase C gamma)
- PRKCH (protein kinase C eta)
- PRKCI (protein kinase C iota)
- PRKCQ (protein kinase C theta)
- PRKCZ (protein kinase C zeta)
- PRKD1 (protein kinase D1)
- PRKD2 (protein kinase D2)
- PRKD3 (protein kinase D3)
- RAF1 (Raf-1 proto-oncogene, serine/threonine kinase)
- RAPGEF2 (Rap guanine nucleotide exchange factor 2)
- RASGRP1 (RAS guanyl releasing protein 1)
- RASGRP2 (RAS guanyl releasing protein 2)
- RASGRP4 (RAS guanyl releasing protein 4)
- RASSF1 (Ras association domain family member 1)
- ROCK1 (Rho associated coiled-coil containing protein kinase 1)
- ROCK2 (Rho associated coiled-coil containing protein kinase 2)
- SGMS1 (sphingomyelin synthase 1)
- SGMS2 (sphingomyelin synthase 2)
- SLC27A1 (solute carrier family 27 member 1)
- STAC3 (SH3 and cysteine rich domain 3)
- TNS2 (tensin 2)
- TRPC3 (transient receptor potential cation channel subfamily C member 3)
- TRPC6 (transient receptor potential cation channel subfamily C member 6)
- TRPC7 (transient receptor potential cation channel subfamily C member 7)
- UNC13A (unc-13 homolog A)
- UNC13B (unc-13 homolog B)
- UNC13C (unc-13 homolog C)
- VAV2 (vav guanine nucleotide exchange factor 2)
- VAV3 (vav guanine nucleotide exchange factor 3)

Gene set: DG(20:4n6/0:0/22:2n6)
Link: http://www.hmdb.ca/metabolites/HMDB56333
